GO term: L-ornithine transmembrane transport
Species: Macaca mulatta
Database: Gene Ontology annotations
Description: The directed movement of L-ornithine across a membrane.
Identifier: GO:1903352
Parent terms: is a ornithine transport; is a L-alpha-amino acid transmembrane transport
Child terms with annotated genes: L-ornithine import across plasma membrane (1); mitochondrial L-ornithine transmembrane transport (2)
Aspect: biological process
Evidence codes: IBA biological aspect of ancestor; IEA electronic annotation

Genes annotated directly (4):
- SLC25A2 (solute carrier family 25 member 2): involved in, IEA
- SLC7A2 (solute carrier family 7 member 2): involved in, IBA
- SLC25A15 (solute carrier family 25 member 15): involved in, IEA
- SLC7A1 (solute carrier family 7 member 1): involved in, IBA; IEA

Further genes annotated to more specific terms (2):
- SLC25A29 (solute carrier family 25 member 29)
- SLC7A3 (solute carrier family 7 member 3)
